# MP_SITUS_AMBIGUUS

Organism: Mus musculus
Source: MSigDB 2026.2.Mm, Mammalian Phenotype Ontology

an abnormality in which the thoracic and abdominal organs are positioned in such a way with respect to each other and the left-right axis as to be not clearly lateralised and thus have neither the usual, or normal (situs solitus), nor the mirror-imaged (situs inversus) arrangements

Members (13):
Pkd2, Tgif1, Anks6, Bicc1, Dnaaf4, Zic3, Invs, Cfap53, Gas2l2, Pierce1, Enkur, Ciroz, Nodal

Exact source: MP:0002767
